Organism: Homo sapiens
Source: miEAA, GO Annotations indirect mature

microRNAs (119):
hsa-miR-4768-3p, hsa-miR-4478, hsa-miR-939-5p, hsa-miR-499b-5p, hsa-miR-1275, hsa-miR-7155-5p, hsa-miR-4687-5p, hsa-miR-6870-5p, hsa-miR-335-5p, hsa-miR-887-5p, hsa-miR-4749-5p, hsa-miR-330-5p, hsa-miR-4728-5p, hsa-miR-4507, hsa-miR-4639-3p, hsa-miR-548al, hsa-miR-7111-5p, hsa-miR-30c-2-3p, hsa-miR-4680-5p, hsa-miR-3144-5p, hsa-miR-3689a-3p, hsa-miR-4756-5p, hsa-miR-4665-5p, hsa-miR-1343-5p, hsa-miR-23b-5p,
hsa-miR-5695, hsa-miR-4655-5p, hsa-miR-4467, hsa-miR-3189-3p, hsa-miR-663a, hsa-miR-4291, hsa-miR-940, hsa-miR-1827, hsa-miR-920, hsa-miR-181d-3p, hsa-miR-4300, hsa-miR-6808-5p, hsa-miR-6883-5p, hsa-miR-8072, hsa-miR-3913-5p, hsa-miR-6856-3p, hsa-miR-515-5p, hsa-miR-6787-5p, hsa-miR-3929, hsa-miR-1321, hsa-miR-6851-3p, hsa-miR-6784-5p, hsa-miR-6889-5p, hsa-miR-637, hsa-miR-5591-5p,
hsa-miR-6825-5p, hsa-miR-452-3p, hsa-miR-5010-5p, hsa-miR-3689c, hsa-miR-665, hsa-miR-23a-5p, hsa-miR-6785-5p, hsa-miR-6779-5p, hsa-miR-4667-5p, hsa-miR-625-5p, hsa-miR-6726-5p, hsa-miR-6777-5p, hsa-miR-383-3p, hsa-miR-4722-5p, hsa-miR-3616-3p, hsa-miR-326, hsa-miR-4739, hsa-miR-1273h-5p, hsa-miR-514a-5p, hsa-miR-1908-5p, hsa-miR-4730, hsa-miR-130b-5p, hsa-miR-4649-3p, hsa-miR-4445-3p, hsa-miR-9-5p,
hsa-miR-3960, hsa-miR-6893-5p, hsa-miR-545-3p, hsa-miR-7106-5p, hsa-miR-5698, hsa-miR-6799-5p, hsa-miR-4753-3p, hsa-miR-212-5p, hsa-miR-148b-3p, hsa-miR-450a-1-3p, hsa-miR-3940-5p, hsa-miR-519e-5p, hsa-miR-30b-3p, hsa-miR-1272, hsa-miR-3122, hsa-miR-8089, hsa-miR-519d-5p, hsa-miR-4700-5p, hsa-miR-147a, hsa-miR-5008-5p, hsa-miR-4706, hsa-miR-1322, hsa-miR-4723-5p, hsa-miR-6770-3p, hsa-miR-4330,
hsa-miR-7160-5p, hsa-miR-4672, hsa-miR-24-3p, hsa-miR-6780a-5p, hsa-miR-4275, hsa-miR-30c-1-3p, hsa-miR-4494, hsa-miR-6788-5p, hsa-miR-6513-5p, hsa-miR-7160-3p, hsa-miR-3941, hsa-miR-124-3p, hsa-miR-1307-3p, hsa-miR-3689b-3p, hsa-miR-149-3p, hsa-miR-466, hsa-miR-6768-5p, hsa-miR-4525, hsa-miR-6839-3p

microRNA set: organic cation transport (GO:0015695)
